acute proliferative glomerulonephritis
Homo sapiens, Harmonizome dataset DISEASES Text-mining Gene-Disease Association Evidence Scores

Set type: disease
Association: gene-disease associations from automated text-mining of biomedical literature
Measurement: association by text-mining

Genes (131):
MPO, PRTN3, EDA, CD79A, ARGLU1, HIKESHI, CCL2, CD68, SYNPO, LYZ, NPHS1, AZU1, PTPRU, CD4, ICAM1, CCL3, LAMP2, TGFB1, CTSG, BPI, FBXL20, NPHS2, LTF, PTPRO, SPP1,
PIGN, SERPINE1, IL1B, COL4A3, SLC22A17, NPNT, SLC7A6, CCR5, PCNA, TNF, VCAM1, FCGR2B, MIF, ALG10, JUND, CLDN1, C3, F3, FN1, CLDN7, HSPB6, MMP12, SELP, CCR2, CRP,
IL10, CFB, MAPK13, BLOC1S4, ASAP1, SMAD7, BORA, TNFRSF1B, SESN2, RAG1, CCL5, CCR6, UBC, CX3CR1, PLXNB1, CRHBP, RPS27A, THY1, RND3, FMN2, MKNK1, IL17RA, CCL20, COQ2, IL17A,
TMPRSS13, UBB, MRC1, MFF, SMAD2, TFPI, ELANE, IFI27, DDX5, SPG7, BCAM, CXCL1, IL4, IL27RA, LCN2, HSP90AA1, ICOSLG, LEMD3, SEMA4D, CX3CL1, CXCL2, MDK, THEM5, CD44, SCGB1A1,
ITGA4, C1QA, MMP16, PLG, PLAU, NES, PDGFD, C5AR1, TMSB10, RPS6KA5, FOXP3, PLA2R1, CCN2, ETS1, HIF1A, CSF1R, PDGFB, DDR1, MAFB, ACE, SPARC, TNFRSF6B, FCGRT, C3AR1, SCG5,
BCO1, FMN1, RBMS1, HLA-B, PLAT, F12
